Organism: Homo sapiens
Source: miEAA, TransmiR Transcription factors precursor

microRNAs (1):
hsa-mir-21

microRNA set: BMP6
